# PMC10111186-Table 1.docx-0-AKT1 AKT1

Organism: Homo sapiens
Source: Enrichr library Rummagene kinases
Set type: gene sets mined from supplementary tables of open-access papers
Resource: https://rummagene.com/

Genes (11):
BRAF, CDKN2A, CDKN2B, ERBB4, FLT3, JAK2, MLH1, NRAS, PDGFRB, RET, SMAD4

Study: PMC10111186
